Organism: Drosophila melanogaster
Source: FlyEnrichr library GO Biological Process GeneRIF
Set type: genes linked to the term through PubMed papers that mention both

Genes (15):
- Rbfox1 (RNA-binding Fox protein 1)
- Scr (Sex combs reduced)
- Cirl (Calcium-independent receptor for alpha-latrotoxin)
- Dll (Distal-less)
- N (Notch)
- strat (stratum)
- Akap200 (A kinase anchor protein 200)
- numb (numb)
- Sirt1 (Sirtuin 1)
- egg (eggless)
- Rab8 (Rab8)
- shakB (shaking B)
- spdo (sanpodo)
- en (engrailed)
- Su(H) (Suppressor of Hairless)

Set: sensory organ development (GO:0007423)
